Organism: Caenorhabditis elegans
Source: Alliance of Genome Resources curated wild-type expression

Genes expressed here (2):
- pag-3 (Zinc finger protein GFI1 homolog pag-3): (Nematoda Life Stage, immunohistochemistry) PMID:11923211; (Nematoda Life Stage, in situ reporter) PMID:9169852
- mab-5 (Homeobox protein mab-5): (Nematoda Life Stage, immunohistochemistry) PMID:8103754

Structure: P9.aaa
post-embryonic cell of pedigree P9.aaa
Identifier: WBbt:0007271
Parent terms: is a post-embryonic cell
